PD224517
Homo sapiens, Probes & Drugs

Targets (5):
- PPO1: biochemical pActivity 7.01
- PPO2: biochemical pActivity 7.01
- PPO3: biochemical pActivity 7.01
- PPO4: biochemical pActivity 7.01
- PSMB8 (proteasome 20S subunit beta 8): covalent; biochemical pActivity 4.52
